GO term: positive regulation of phosphate metabolic process
Species: Macaca mulatta
Database: Gene Ontology annotations
Description: Any process that activates or increases the frequency, rate or extent of the chemical reactions and pathways involving phosphates.
Identifier: GO:0045937
Synonyms: positive regulation of phosphate metabolism; up regulation of phosphate metabolic process; up-regulation of phosphate metabolic process; upregulation of phosphate metabolic process
Parent terms: is a positive regulation of metabolic process
Regulates: positively regulates phosphate-containing compound metabolic process
Child terms with annotated genes: positive regulation of dephosphorylation (1); positive regulation of phosphorylation (22)
Aspect: biological process
Evidence codes: IEA electronic annotation

Genes annotated directly (1):
- SRC (SRC proto-oncogene, non-receptor tyrosine kinase): involved in, IEA

Further genes annotated to more specific terms (22):
- A0A5F7ZAL9
- B7
- DHX34 (DExH-box helicase 34)
- DSCAM (DS cell adhesion molecule)
- DSTYK (dual serine/threonine and tyrosine protein kinase)
- EGF (epidermal growth factor)
- EGFR (epidermal growth factor receptor)
- EREG (epiregulin)
- FZD7 (frizzled class receptor 7)
- GAS6 (growth arrest specific 6)
- GLMN (glomulin, FKBP associated protein)
- GPER1 (G protein-coupled estrogen receptor 1)
- HMGA2 (high mobility group AT-hook 2)
- IL15 (interleukin 15)
- KCTD20 (potassium channel tetramerization domain containing 20)
- LEP (leptin)
- PPIA (peptidylprolyl isomerase A)
- RIPK1 (receptor interacting serine/threonine kinase 1)
- SDCBP (syndecan binding protein)
- THBS1 (thrombospondin 1)
- TSACC (TSSK6 activating cochaperone)
- WEE2 (WEE2 oocyte meiosis inhibiting kinase)
